# CGRRF1

Organism: Homo sapiens
Source: Enrichr library BioPlex 2017
Set type: proteins that physically interact with the named protein or belong to its complex
Resource: http://bioplex.hms.harvard.edu/

Genes (20):
- PCDHAC2 (protocadherin alpha subfamily C, 2)
- KIDINS220 (kinase D interacting substrate 220)
- TMPRSS3 (transmembrane serine protease 3)
- ATP1B3 (ATPase Na+/K+ transporting subunit beta 3)
- ATP2A3 (ATPase sarcoplasmic/endoplasmic reticulum Ca2+ transporting 3)
- SREBF2 (sterol regulatory element binding transcription factor 2)
- FOXD2 (forkhead box D2)
- USP33 (ubiquitin specific peptidase 33)
- PMEL (premelanosome protein)
- B4GALT3 (beta-1,4-galactosyltransferase 3)
- PLEKHB2 (pleckstrin homology domain containing B2)
- CDC50A (cell division cycle 50 P4-ATPase accessory subunit A)
- ZNRF4 (zinc and ring finger 4)
- PDGFRB (platelet derived growth factor receptor beta)
- COLEC12 (collectin subfamily member 12)
- MPPE1 (metallophosphoesterase 1)
- N4BP2L2 (NEDD4 binding protein 2 like 2)
- MYORG (myogenesis regulating glycosidase)
- TMED6 (transmembrane p24 trafficking protein 6)
- ARSG (arylsulfatase G)
